KDM2A (lysine demethylase 2A)
Homo sapiens, ChEA3 tissue library, prostate

Content: genes co-expressed with the factor in samples of this tissue

Co-expressed genes (300):
PACS1, FAM168A, MARK2, AMBRA1, MADD, PITPNM2, ATG2A, TEP1, DPF2, IGHMBP2, SF1, ATXN1L, ARHGEF17, FBRS, PCNX3, SAMD4B, PI4KAP2, CAMK1D, ABR, ARAP1, CPSF7, CDC42BPB, SSH1, CHST15, MEF2D,
ABCC10, NPLOC4, KLC1, MICAL3, RARA, ZZEF1, SUPT6H, ATG16L2, SRCAP, RAPGEF1, MBD6, RPTOR, SETD1A, MAP3K14, ZNF592, NUMBL, CIC, ACCS, CNOT12, NCKAP5L, LRP5, MUS81, BCL9L, BAZ2A, CHD8,
RELA, CTTN, MCM3AP, KMT2D, MGRN1, ABL1, PRDM11, MEGF8, CRAMP1, SIK3, ACIN1, CDHR5, VSIR, SPTAN1, MLXIP, WDFY4, ZNF609, TPCN1, PML, NLGN2, CTDSP2, USP35, MAP3K11, ZBTB4, NFKB2,
KMT2B, PACS2, CEP170B, PTPRE, LRP1, MAPK8IP3, PDXK, TP53I11, GALNS, CELF2, MAFK, CMIP, ULK1, IGSF9B, SMARCC2, LTBP3, GLG1, EML3, PKD1P6, HDAC7, CAMTA2, CSNK1D, PTPRS, PLEKHA7, RBM14,
MIDN, ZC3H7B, MED15, KLHL36, RIN3, STAT3, CREBBP, DTX2, ANKFY1, SETD1B, PIP5K1C, EHBP1L1, SGSM2, ARHGEF1, TACC2, LATS2, IL18BP, CD5, MNT, PCNX1, DYNC1H1, OBSCN, FOSL2, SBNO2, PHF21A,
RUSC2, DENND5A, NCOR2, ASXL1, CNTNAP1, ARHGAP17, HERC2, MIDEAS, PPRC1, BCL3, BCAR1, WBP1L, TRPV1, MLLT6, MS4A4E, PLEKHO2, RBMS2, CTNND1, SRRM2, EP400, SGSH, COL18A1, ZNF496, TGM2, ITPRIP,
CUEDC1, PKD1, PDE4A, SMG5, MYO18A, ABTB2, MBTPS1, PDE8A, TLNRD1, PKD1P1, RP11-958N24.1, MYH9, TAPBP, GOLGA3, SEMA6B, KSR1, ANKRD13D, PGS1, CAPN15, PHRF1, MAP3K12, NUMA1, SH2B1, TRAPPC10, ZDHHC8,
PFKFB3, FHIP1B, METRNL, POFUT2, FBXW4, MAPKAPK2, CRTC3, NUTM2D, TNRC18, DLG4, KIAA0513, TLN1, SLC8B1, DOCK1, PALD1, LMNA, CYTH1, BEGAIN, EGLN2, BTBD18, SVIL, MUM1, VAMP1, REXO1, TBPL2,
SNX33, FHOD1, WWP2, MYO9B, ZMIZ2, AMDHD1, TNFRSF1A, TSPAN18, CDAN1, DNHD1, SEC31B, FMNL1, ZNF335, UBR4, FAM53B, TBC1D10C, PTPN14, NAB2, RAB15, LZTR1, DIP2C, FLYWCH1, RNF213, SEMA4B, MAN2C1,
NUTM2HP, CRY2, STAT2, SLC12A4, BAHCC1, RAI1, ZNF687, ZNF710, IFT140, HDAC5, AP5B1, BCL9, POGZ, PLEKHG2, LARP4B, NXF1, SOS2, DOCK6, MFSD12, OR6L2P, TCF7L2, NUTM2A, GAK, TMEM63A, AKT2,
BICRA, RP11-12J10.3, VAC14, UBALD1, DNMBP, CARNS1, AK3P5, SLX4, LZTS2, NLRC5, KIAA1217, SYMPK, SYT12, SPRN, ATP10A, NXN, IL4R, RP13-39P12.2, KDM6B, NAA40, AKNA, SUPT5H, LDB1, ITPKB, FERMT3,
SHANK2, WDR37, DTX3, SRF, NUMB, MINK1, MARCKSL1P1, BRF1, TSC2, CYBC1, APBB1, TSC1, RHBDF2, PTPRF, CIMAP1A, AMOTL2, MYO1C, SFMBT2, SGPL1, SMCR8, INTS3, SSH3, ZFYVE27, ERBB2, DCHS1
